# TE-9

Organism: Homo sapiens
Source: Harmonizome dataset COSMIC Cell Line Gene CNV Profiles
Set type: cell line
Association: gene-cell line associations by copy number variation of gene across cell lines
Measurement: copy number variation by microarray

A immortal human esophagus-derived cell line cell that has the characteristics: Human esophageal squamous cell carcinoma (poorly differentiated) cell line. Not transplantable to nude mouse. TKG0260 (Deposited from Tohoku Univ.). (Cell Line Ontology, CLO_0051379)

High copy number (26):
- ZFAT (zinc finger and AT-hook domain containing)
- MIR548K (microRNA 548k)
- FADD (Fas associated via death domain)
- MYEOV (myeloma overexpressed)
- PPFIA1 (PPFI scaffold protein A1)
- ANO1 (anoctamin 1)
- FGF3 (fibroblast growth factor 3)
- CTTN (cortactin)
- FGF4 (fibroblast growth factor 4)
- CCND1 (cyclin D1)
- FGF19 (fibroblast growth factor 19)
- LTO1 (LTO1 maturation factor of ABCE1)
- LRATD2 (LRAT domain containing 2)
- ZNF595 (zinc finger protein 595)
- ZNF718 (zinc finger protein 718)
- PCAT1 (prostate cancer associated transcript 1)
- MIR1206 (microRNA 1206)
- MIR1205 (microRNA 1205)
- MIR1208 (microRNA 1208)
- MIR1207 (microRNA 1207)
- LINC02912 (long independently transcribed non-coding RNA 2912)
- CCAT1 (colon cancer associated transcript 1)
- POU5F1B (POU class 5 homeobox 1B)
- SHANK2 (SH3 and multiple ankyrin repeat domains 2)
- MIR1204 (microRNA 1204)
- PVT1 (Pvt1 oncogene)

Low copy number (7):
EXOC4, LRGUK, GOLGA4, CHIAP2, CHIA, PSG4, LOC284344
